# crp-KO

Organism: Escherichia coli K-12
Source: iModulonDB, PRECISE 278
Method: independent component analysis of RNA-seq profiles; genes with weights of opposite sign move in opposite directions

Genes (14):
- crp (DNA-binding transcriptional dual regulator CRP): weight -0.241
- psiE (putative phosphate starvation-inducible protein PsiE): weight +0.186
- drpB (cell division protein DrpB): weight +0.180
- yjcB (uncharacterized protein YjcB): weight +0.177
- bhsA (DUF1471 domain-containing multiple stress resistance outer membrane protein BhsA): weight +0.141
- gcd (quinoprotein glucose dehydrogenase): weight +0.137
- ybiJ (DUF1471 domain-containing protein YbiJ): weight +0.136
- proP (osmolyte:H(+) symporter ProP): weight +0.133
- yneE (PF01062 family inner membrane protein YneE): weight +0.128
- ydeA (putative exporter YdeA): weight +0.126
- pck (phosphoenolpyruvate carboxykinase (ATP)): weight -0.114
- tsgA (putative transporter TsgA): weight +0.113
- tsx (nucleoside-specific channel-forming protein Tsx): weight +0.106
- mscS (small conductance mechanosensitive channel MscS): weight +0.104

Function: Accounts for crp knock-out
Category: Genomic Alterations
